# magnesium

Organism: Homo sapiens
Source: Harmonizome dataset GAD Gene-Disease Associations
Set type: disease
Association: gene-disease associations curated from genetic association studies
Measurement: genetic association by data aggregation from genome-wide association and other genetic association studies

Genes (66):
ANKS1B, AREG, ARID1B, BORCS5, CCN4, CEP120, CNTN6, CPVL, CSMD1, CSRP3, CUX2, DHX33, DOCK1, DTNA, ETS1, FBXL21P, FGF14, GLCE, GLIS3, GLRA3, HPCAL1, INPP5F, JPH3, KIRREL3, LINC01588,
LRRC4C, LUZP2, MAGI2, MECOM, MS4A6A, MUC1, MX2, MYO16, MYO1D, NAV3, NRG3, PI4KB, PIGH, PIP5K1A, PRICKLE2, PRKN, PRMT7, PTPN2, PTPRT, RASGRF2, RBM47, RHOBTB2, RIN2, RSPH1, RYR3,
SBNO2, SEC24D, SERAC1, SHROOM3, SLC37A1, SLIT3, SOAT2, SYNPR, SYTL2, TCF12, TM7SF3, TNFRSF10B, TRPM6, VAT1L, VPS72, YPEL2
